GO term: inositol-1,3,4-trisphosphate 1-phosphatase activity
Species: Nakaseomyces glabratus CBS 138
Database: Gene Ontology annotations
Description: Catalysis of the reaction: D-myo-inositol 1,3,4-trisphosphate + H2O = myo-inositol 3,4-bisphosphate + phosphate.
Identifier: GO:0052829
Parent terms: is a inositol trisphosphate phosphatase activity
Aspect: molecular function
Evidence codes: IEA electronic annotation

Genes annotated directly (1):
- MET22 (3'(2'),5'-bisphosphate nucleotidase): enables, IEA
